thrombin-activated receptor signaling pathway
Mus musculus, Gene Ontology annotations

A G protein-coupled receptor signaling pathway initiated by thrombin binding to its receptor on the surface of a target cell, and ending with the regulation of a downstream cellular process.

Identifier: GO:0070493
Synonyms: thrombin receptor signaling pathway; thrombin receptor signalling pathway
Parent terms: is a G protein-coupled receptor signaling pathway
Aspect: biological process
Evidence codes: IEA electronic annotation; IGI genetic interaction; IMP mutant phenotype; ISO sequence orthology; ISS sequence or structural similarity

Genes annotated directly (10):
- Dgkq (diacylglycerol kinase, theta): involved in, IEA; ISO
- F2 (coagulation factor II): acts upstream of or within, ISO PMID:18398001 | involved in, IEA; ISO
- F2r (coagulation factor II thrombin receptor): acts upstream of or within, IGI with F2 PMID:18398001 | involved in, IEA; ISO
- F2rl1 (F2R like trypsin receptor 1): involved in, IEA
- F2rl2 (coagulation factor II thrombin receptor like 2): involved in, IEA
- F2rl3 (F2R like thrombin or trypsin receptor 3): involved in, IEA
- Hpgd (hydroxyprostaglandin dehydrogenase 15 (NAD)): involved in, ISS; IEA
- Iqgap2 (IQ motif containing GTPase activating protein 2): involved in, IEA; ISO
- Plek (pleckstrin): involved in, IMP PMID:19190246; IEA; ISO
- Vps54 (VPS54 GARP complex subunit): involved in, IMP PMID:10952021
